# chr22 46091044 46113768

Organism: Homo sapiens
Source: miEAA, miRBase Cluster precursor

microRNAs (4):
hsa-let-7a-3, hsa-let-7b, hsa-mir-3619, hsa-mir-4763
